# Plasma cell, Esophagus, Esophageal Squamous Cell Carcinoma

Organism: Homo sapiens
Source: CellMarker 2.0
Tissue: Esophagus
Condition: Esophageal Squamous Cell Carcinoma

Marker genes (2):
- IGHG1 (immunoglobulin heavy constant gamma 1 (G1m marker)): experiment (PMID 34192657)
- IGHG4 (immunoglobulin heavy constant gamma 4 (G4m marker)): experiment (PMID 34192657)

Cell Ontology: CL:0000786
Papers: Dissecting the single-cell transcriptome network underlying esophagus non-malignant tissues and esophageal squamous cell carcinoma. EBioMedicine 2021 (PMID 34192657)
